Set: Widely patent fontanelles and sutures
Species: Homo sapiens
Database: Enrichr library DisGeNET
Set type: genes associated with a disease
Resource: https://www.disgenet.org

Genes (14):
- ACE (angiotensin I converting enzyme)
- AGT (angiotensinogen)
- AGTR1 (angiotensin II receptor type 1)
- ALPL (alkaline phosphatase, biomineralization associated)
- CYP27B1 (cytochrome P450 family 27 subfamily B member 1)
- CYP2R1 (cytochrome P450 family 2 subfamily R member 1)
- LMNA (lamin A/C)
- MSX2 (msh homeobox 2)
- PEX1 (peroxisomal biogenesis factor 1)
- REN (renin)
- SETBP1 (SET binding protein 1)
- SLC34A3 (solute carrier family 34 member 3)
- VDR (vitamin D receptor)
- ZMPSTE24 (zinc metallopeptidase STE24)
